Disease: bladder exstrophy
Species: Rattus norvegicus
Database: Rat Genome Database disease ontology annotations
Description: A bladder exstrophy-epispadias-cloacal exstrophy complex that is characterized by an evaginated bladder plate, epispadias and an anterior defect of the pelvis, pelvic floor and abdominal wall. The rear portion of the bladder wall (posterior vesical wall) turns outward (exstrophy) through an opening in the abdominal wall and urine is excreted through this opening.
Identifier: DOID:0080174
Synonyms: bladder extrophies; bladder extrophy; exstrophy of bladder; exstrophy of the bladder; urinary bladder exstrophy
Parent terms: is a bladder exstrophy-epispadias-cloacal exstrophy complex; is a bladder disease
Evidence codes: ISO sequence orthology; ISS sequence or structural similarity

Genes annotated directly (3):
- Lztr1 (leucine zipper like post translational regulator 1): ISO from ClinVar PMID:28492532
- Tp63 (tumor protein p63): ISS from MouseDO
- Kmt5b (lysine methyltransferase 5B): ISO from ClinVar
